# Top2 (Topoisomerase 2)

Organism: Drosophila melanogaster
Source: TFLink, small- and large-scale evidence

Targets (1):
- Hsp70Ab (Heat shock protein 70 Ab)
